Organism: Homo sapiens
Source: singleCellBase
Tissue: Gut

Markers, PMID 32060101 (5):
- MUC5AC (mucin 5AC, oligomeric mucus/gel-forming)
- PGC (progastricsin)
- TFF1 (trefoil factor 1)
- TFF2 (trefoil factor 2)
- MUC6 (mucin 6, oligomeric mucus/gel-forming (gene/pseudogene))

Cell type: Epithelial cell, Gut
Subtypes: Gastric epithelium
Papers: Single-Cell Genomic Characterization Reveals the Cellular Reprogramming of the Gastric Tumor Microenvironment
